Organism: Bos taurus
Source: Gene Ontology annotations
Aspect: biological process
Evidence codes: IBA biological aspect of ancestor; IEA electronic annotation; ISS sequence or structural similarity

Genes annotated directly (12):
- ARV1 (ARV1 homolog, fatty acid homeostasis modulator): involved in, IBA
- CWH43 (cell wall biogenesis 43 C-terminal homolog): involved in, IBA
- DPM1 (dolichyl-phosphate mannosyltransferase subunit 1, catalytic): involved in, IEA; ISS
- DPM2 (dolichyl-phosphate mannosyltransferase subunit 2, regulatory): involved in, IEA; ISS
- PGAP2 (post-GPI attachment to proteins 2): involved in, ISS; IBA
- PIGC: involved in, IEA; ISS; IBA
- PIGH: involved in, IEA; IBA; ISS
- PIGL: involved in, ISS; IEA
- PIGM: involved in, IEA; ISS; IBA
- PIGW: involved in, IEA; IBA; ISS
- PIGY: involved in, IBA; IEA
- PIGZ: involved in, IBA

Genes annotated directly: involved in, IEA; IBA (7):
- PIGO
- PIGB
- PIGF
- G1K1P6
- E1B8W6
- A0A3Q1MBJ2
- PIGN

Genes annotated directly: involved in, IEA (11):
- PIGU
- PIGS
- MPPE1 (metallophosphoesterase 1)
- PIGK
- PIGX
- PIGA
- PIGQ
- PGAP4 (post-GPI attachment to proteins GalNAc transferase 4)
- PGAP3 (post-GPI attachment to proteins phospholipase 3)
- PIGV
- PIGG

GO term: GPI anchor biosynthetic process
The chemical reactions and pathways resulting in the formation of a glycosylphosphatidylinositol (GPI) anchor that attaches some membrane proteins to the lipid bilayer of the cell membrane. The phosphatidylinositol group is linked via the C-6 hydroxyl residue of inositol to a carbohydrate chain which is itself linked to the protein via an ethanolamine phosphate group, its amino group forming an amide linkage with the C-terminal carboxyl of the protein. Some GPI anchors have variants on this canonical linkage.
Identifier: GO:0006506
Synonyms: glycosylphosphatidylinositol biosynthesis; glycosylphosphatidylinositol biosynthetic process; GPI anchor anabolism; GPI anchor biosynthesis; GPI anchor formation; GPI anchor synthesis
Parent terms: is a GPI anchor metabolic process; is a glycolipid biosynthetic process; is a glycerophospholipid biosynthetic process; part of GPI anchored protein biosynthesis
